Gene list: UACC-257
Species: Homo sapiens
Database: Harmonizome dataset Klijn et al., Nat. Biotechnol., 2015 Cell Line Gene Expression Profiles
Set type: cell line
Association: gene-cell line associations by differential expression of gene across cell lines
Measurement: gene expression by RNA-seq

High expression (827):
FAM167B PPT2-EGFL8 EGFL8 IL17D CEACAM1 STRADB PLEKHO2 CA14 UBL3 SDCBP FMN1 FARP2 CTSK TESK2 PPT2 MICOS10-NBL1 ATM SLC18B1 TSPAN10 PIGH NBL1 RDH12 PLEKHA4 SLC35B2 ZNF106
PLEKHH1 BCAN TLNRD1 DLL3 GBA1LP ATP6V0A1 CD63 LOC100510710 BEST1 LRRN4CL ACP5 TDRD3 CHCHD6 ANKS1A MLANA SLC5A4 CYP27A1 RENBP AGPAT1 ATP6V1D TRAK2 UBAP1L TRIM62 CAPN3 TTYH2
CDC16 LRPAP1 PLBD2 BBS5 NCK2 OPHN1 LDB3 GAPDHS LOC100507547 MIR4647 CD68 WDR81 SIRPA MINAR1 GLMP AEN SLC27A3 MCOLN1 ITPKB IFT81 TBC1D7 KCNJ13 STKLD1 RBM19 RAB17
RGS12 CDK5R1 GPM6B RGL1 VPS11 CLCN7 GBA1 HTR2B AP1S2 LYSET APOE PSEN2 PTP4A1 NHLRC3 SLC24A5 ST20-AS1 C12orf76 CDK2 PIP4P2 WDFY1 PGAP6 GNPTG RPS6KA5 TMC3 MYO1D
ACSBG1 MAP3K11 NPAT FRMD4B PHF23 PMEL HADHB TUBB4A MAD2L1BP TMEM263 GDF15 ITGA7 LONP2 ATP6V1C1 TMEM229B SERPINF1 NPL TRIB2 VPS18 GMPR SHC4 ABCG5 GIT2 SLC26A4 TRPV4
C21orf91 TMEM117 MIA-RAB4B DVL2 TRPV2 RAB38 FAM222B MDM2 MCAM CC2D1B AMMECR1L ST20 PKLR RAB27A MELTF GPNMB LOC100506459 CSPG4 MESD AEBP1 QPCTL ECM1 ZNF749 SLC11A2 TNFRSF14
CPEB2 LINC00310 PWP1 DHX33 PRKAR1A VAT1 CHST11 GNPTAB ZNF689 GPR137B BHLHE41 ICMT RNASEK APOC1 ARNT2 MELTF-AS1 SHFL KCNAB1 AMDHD2 HEXA-AS1 GLB1L TBC1D16 MITF TMEM51 TMED3
TCHP SAMM50 ETV5 ANAPC7 GREB1 AARS2 SSH1 DNAAF9 KLHL41 CTHRC1 MREG PIR PKD1L2 ZFYVE16 SHQ1 HEY1 ARHGAP42 PIR-FIGF GALE WSB2 FLACC1 PLEKHB1 IGSF8 TIMM50 ZC3H13
ACOT7 PRR7-AS1 MBP BTN2A2 ARSA C19orf12 NARS2 TPP1 ZFYVE26 CAPG ST6GALNAC2 STX7 PTPRG-AS1 CFAP61 PYCARD CNP FNDC3A ALDH1B1 ASAH1 THBS2 CPQ AP3D1 UGGT2 MTMR9LP SS18L1
ATP1A1 CCDC50 MPZ ITGA10 TGFBRAP1 FN3K HIBCH KAZN OTUD7B ATP7A VPS53 MRPL44 SLC66A1 PYCARD-AS1 COG6 RSPH9 HEXA KIF17 CLCN5 GYG2 AZIN2 MCF2L PRKD3 TFAP2A RANBP10
STX3 GPR161 TMF1 ALMS1P1 SNTB2 KIAA0319L PEBP1 TTYH1 SORT1 TOMM7 COPS8 ISG20 SLC31A1 WASHC4 ZMAT3 ANGPTL6 RNF144A GNS SEMA6A RNASEK-C17orf49 ACSL3 ADGRG1 NANOS1 SNX10 FBXW8
ATP6V1H ACVR1C SSR1 TOR1AIP1 ATP2A2 TTLL4 MAGED2 MYH10 NCKAP5L VEGFB CERS1 OSTM1 HS1BP3 HERC2 MGC16275 MLEC PEPD ICAM1 CHAMP1 HPS4 CABLES1 CRYL1 CTNNB1 SLC19A2 POMGNT1
RNF19B ENDOD1 MYEF2 LRGUK FAM89A LOC283588 RHOQ TMEM220 SLC25A26 TMPRSS5 PKD1L1 ALDH9A1 MYO5A KIAA0930 ATP1A1-AS1 VEPH1 TKTL1 PGM1 FES PPP4R2 RDX FARP1 GDF1 HHAT ARL6IP5
LOC728715 NRP2 FAHD2A APOLD1 NLK PRKCE B3GLCT LOC100134368 ACVR1 ST3GAL5 MIMS1 PSCA MIMS2 TM7SF3 PACSIN2 TSPAN3 ZNF697 TSNAX-DISC1 ARG2 CEMP1 ATP13A2 ARMC9 FLOT1 FBXO7 RASSF3
SLC27A1 ILKAP NSG1 FXYD3 CTSA PARD6G C1orf216 CELA2B BACE2 SNX14 HERC1 OSBPL1A BCL2A1 SPSB1 PFKFB4 PLEKHA5 ETV3L SHROOM2 S100A1 LOC100130357 TNFRSF19 ZNF440 ITGAX WIPI1 GLUD2
TNS1 SLC25A13 RYBP LMTK1 NT5DC3 C1S MIR1182 PIGT SOAT1 HSPA2 KCNAB2 GPR180 DOCK7 TSPAN7 NDUFS1 LYST EFCAB5 MYLK3 RCBTB2 PNPLA3 TXLNA RITA1 IVNS1ABP LMF1 NEDD4L
AMOT MECP2 TPPP PSMD6 DUSP10 RAI1 SDC3 ARPC1B FNTB CHST6 STARD5 CDC50A C1orf21 SLC38A6 LOC100130157 ERP29 CNIH3 CDS2 PPP1R12B CITED1 PLK3 MLYCD RAB20 ATP6V1B2 PHACTR1
BECN1 LINC00987 INPP5F RETSAT PEX10 ST7 GANC TMX4 BTBD19 ACACB COPG1 ARHGAP5-AS1 EID1 FCER1G CD109 PTGR3 PCDHGA11 CNPY2 CTSL PARVB RPS27L PIK3CD GAL3ST4 SLC35E3 CAMK2A
SGK3 USF2 TYW2 SLC43A3 MDH1 RGS20 PMP22 TMEM64 FDX1 DLEU2L MX2 BTN3A2 WDR91 RB1 FGD1 TIMP2 DISC1 TAOK3 TMEM147 TMEM17 SRSF8 SUMF2 C8orf44-SGK3 C21orf91-OT1 SF3A1
TIGAR METTL9 DSTYK ABCD1 GSTO1 B3GNT1 TTC39A MGAT5B MOK PAG1 GRN BRAP MCC TDRD7 AGA PIK3R3 SYNGR1 MFSD12 DIP2B MICAL3 RIC8B NAV2 CDON HMG20A AKR7A2
HECTD3 PSAP LDLRAP1 GGCX RPLP0 RIPK4 CLN5 HLA-F-AS1 SDSL TAMALIN ABL2 COL5A3 ASIP RASGRF1 LOC100506469 VMA12 ATP6V0C INKA1 VGF APPL2 ALG6 TMCC2 PLB1 AP5S1 GAB2
EFR3B PTPN11 LOC653739 CD320 LAMP2 SEMA3B SLC25A30 GSN EYA3 PDK3 TTC23L PTPN1 CHURC1-FNTB SLC6A8 SERPINE2 TEKTIP1 QDPR STAT5A TMEM59 PCDHGA9 IPO13 HES6 TSPAN14 EMC7 MACIR
RTTN MOAP1 MED8 ATP6V1F RAB7A PLEKHG4 STX12 STXBP1 LNX2 DDOST SPTBN1 MOSPD2 GPR3 PDE6D PHLPP1 IGSF3 ARHGEF40 ARRDC4 TRAF3IP2 POP5 PCDHGA1 MIR3911 RAB5B RXYLT1 LINC00339
EMP1 POLR3G PCDHGC3 CFAP20DC PCDHGA7 NR4A3 PCDHGB1 PCDHGA8 PCDHGA2 PANK2 MIR635 KLHL29 BCAS3 VTI1B PCDHGA6 PCDHGC4 PCDHGA5 PCDHGA3 PCDHGB3 TMEM87A HEXB CRTAP PYGB PCDHGA12 ACAD10
TMC6 IFI16 LOC100506551 PCDHGB6 MAN1C1 TBC1D4 ITGA9 ACADS SLC25A11 PCDHGC5 PCDHGA10 CTSH ZCCHC17 ANKRD44 PCDHGA4 CCNG1 FAXDC2 PDE4B ULK3 G6PC3 RETREG2 SLC46A3 USP48 MRPS11 BFAR
MTFMT UQCC6 FAM86DP PTTG1IP EML2 NEU1 BTG3 TMEM51-AS1 ZC3H12C SC5D CYTH3 NHSL1-AS1 PCDHGB2 CORO1C PCDHGB7 SLC7A8 PCDHGB4 UPP1 CHPF TPT1-AS1 CAPN5 ST20-MTHFS FAM174C CTSF CTNS
HPS5 RFTN2 SKIC2 TGFBR3 RELL1 ST7-OT3 MIPEP RNMT CC2D2A PDE3B L1CAM NAXE ARSB MAN2A2 MYO9B CILK1 LGALS3 HSPA12A SLC24A1 VAMP3 VPS26C YTHDF2 ZFAND6 MGME1 FLJ21408
ANKRD39 RCAN1 ABCB6 CD81 MFGE8 LOC100506014 PAQR8 LOC100506354 ST7-AS2 CST3 C2 ST3GAL4 LOC338667 LDLRAD3 TUBA8 DTNBP1 DPAGT1 PCOTH SGK1 ATP6AP1 RAB3A SHBG CCNH SPRED1 ALG5
MYO10 PCDHGB5 RNPEPL1 GHDC C16orf95 PDCD7 EIF4G3 NHSL1 PLXNC1 AGPS SLC67A1-AS RNF19A TMEM53 EXOC2 AKAP19 PGF MPV17 OARD1 SLC39A7 BSG BFSP2 PRNP SPRING1 LPAR6 ATP6V1C2
NFKBIE PIK3CB AKR1A1 THBS4 CPNE5 PPP1CC ZNF322 DUSP3 RBAK DYNC2H1 KAT2B MAPKBP1 AASDHPPT DLEU1 ARHGEF11 EOGT SLC16A4 INPP4B SPNS1 GTF2F2 TFPT ATP6V1E1 ASRGL1 SNX33 TXNDC5
LOC100506713 TMEM106A WDR46 BLOC1S5-TXNDC5 COQ5 TMEM230 SMCR8 HSD17B14 VMA22 RPP25 CAPN11 SPRY2 MERTK ATP1B3 COL11A2 PRRT1 HSP90B1 PPM1K ZNF704 PTPRG MTOR GPRC5B SYNJ1 SETDB2 COX7A2
IL12RB2 FAM222A CTBS PRMT2 CACHD1 SLC35A5 TNS2 FMO4 WLS IL1RAP AP5B1 CDKN1A GCNT2 GXYLT1 ABHD6 NDUFA13 CREBL2 ZNF70 TCTA C11orf24 ETV3 MAP4K3 STOM SLC5A3 DET1
ALDH4A1 TM2D1 BIN3 PPM1H ZNF317 B3GAT3 VPS33B EGLN1 SH2B3 BBS9 SLC7A5P1 RDH11 PATL1 MORC3 ATP6V0B MTSS1 CCDC171 DNAPTP3 RAP1GAP NIPA1 CYFIP1 SLC35F6 CNPY3 ACYP1 CPOX
MDGA1 SNORA73B

Low expression (749):
SNORD36B, DDX50, CHRNA10, SNORD14D, SUMO1P3, ZCCHC8, AIP, C9orf43, SNORD101, VEZT, THAP2, SNORA1, PRKAR2A-AS1, AGAP5, RSRC2, GTF2H3, CAMK2G, HPD, WDR5, MAP3K4, CFAP210, ZNF169, MIR4426, LAG3, SCARNA22,
WEE2-AS1, MORN3, OTULINL, CAMKK2, BTBD10, MAPK8, UBE2D3, PXMP2, ANP32B, SBNO1, SNORD38A, TBP, DLG5-AS1, PSMD5, ZNF833P, ANKLE2, DDX51, NT5C1B, MTRFR, ASMTL-AS1, MIR1248, LSM6, RAB35, NEDD1, MIR4292,
TRA2A, TTC16, SNORA81, LARP1B, SNORA26, UBAC1, RFFL, AOPEP, P4HTM, MYH15, WTAP, SNORD14C, RBM17, OGFOD2, PITX1, DCUN1D4, KIF27, ARMH1, CXCR5, ORC2, METTL27, CEP43, KIAA0825, PSMD9, NDUFA12,
SNORD14A, SNORA60, HNRNPA1P10, ADK, MIR1254-1, UBA6, ARF5, RLIG1, CCDC59, CENPC, TRERF1, SLC2A8, ATG5, DEPDC4, KLB, PPP2R2D, MCU, LOC100506596, KAT6B, CUTALP, POLL, ADAM8, MIR7-1, TMPRSS6, LOC100129216,
AQP1, SGPP2, SLC25A28, FBXO24, GTF3C5, ING2, TUT7, ACTR6, IL15RA, EXOSC9, C9orf152, UBE2N, RNF34, EIF2B1, CEP44, CWF19L1, ERMARD, SNORD4B, DPCD, UBAP1, DPH7, ASMTL, LRRC27, MYORG, KMT5A,
SNORD100, ALYREF, NARF-IT1, FPGS, DENND1A, TSSK2, CARS1, HMGA1P8, SNORD67, GMEB2, PLK4, PRKCI, SNORD36C, MCMBP, MIR106B, MAN1A1, NUDT2, TTC9, SNRPF, MIR1229, GALR2, MIRLET7D, EIF4E, MIR3610, VWA7,
SPTLC1, METAP1, CAMK1D, SGMS1, ZNF571-AS1, CLCF1, SNORA75, TMA16, IPMK, MRPL42, IKZF2, MIR25, ZBTB46, LOC645513, ANXA7, SMIM19, VPS13A-AS1, SUPV3L1, PGAM5, ZNF488, PCBD2, AGAP6, SCYL2, CDC42SE2, TRIM8,
ZNF511, SPAG4, SFSWAP, IPPK, CLEC4A, TCERG1, DNAJC9, CHCHD1, NET1, ZNF664-FAM101A, ZNF664, MTFR2, TATDN2, PSD, BUB3, TUBGCP2, TENT4A, SLC25A34, PCGF6, WAPL, TIMM23B, VDAC2, METTL14, CCDC6, OTUD4, CSRNP1,
LOC100653061, FAM120AOS, AKIRIN2, PODXL, CRSP8P, TUBE1, NOC4L, HSPB6, NAA35, SRP72, IP6K2, TSPYL1, AQP3, MIR4321, SRSF10, SYBU, CHIC2, RPL7, MFNG, MRPL18, XPA, HHIPL2, YTHDC1, CYB5A, MAP3K7,
ZEB1-AS1, SNORA68, CMC1, ZNF75D, SNORD14E, DENND3, HSP90AA4P, RUMY4, HCG27, MIR1291, CEND1, PPIL4, OGA, DNAI7, RAD51L3-RFFL, BNIPL, LOC100287329, SLC44A4, SNORD54, DOLPP1, ANK1, CTBP1-DT, PHOX2A, ZDHHC16, WASHC2C,
DENND11, ANO9, ZNF117, EWSR1, LOC100128653, MICU1, FBXW2, MFSD8, ARFGAP2, SMAD1, FUT1, TCAP, ELP4, ABRAXAS2, CRYBB2P1, DENR, SUSD2, PSMB1, LINC03040, ELF2, FAM167A, ST6GALNAC6, BMS1, BLTP1, COXFA4L2,
GNRH1, RAB21, SLC10A7, LOC100507033, SMC5, IARS1, JMJD1C, MARCHF1, PPP1R12A, CD4, SETD1B, MARCHF5, TNFRSF25, POTEF, SNORD36A, POLE, ERV3-1, LOC100268168, UPF2, ABHD18, CCAR1, SNORA62, PPM1M, CCDC12, TM9SF3,
SLC23A1, DNASE1L2, METAP2, PLAC8L1, SH3GLB2, STN1, ZFC3H1, YWHAEP1, FAM120A, DGKZ, ITGB2, TMEM74B, TBPL1, SLC4A8, PHF2, SHOC2, SNORD18C, NRARP, TET2, TMPO, SNORA6, RCE1, SNORD79, SLC4A1, SRSF2,
LRRC61, RABL3, PNISR, SCAI, PDCL, SNORD2, TRIM14, SOAT2, PPA1, ACP7, PROB1, KATNA1, FAM204A, SPA17, ARPC5L, LTO1, FGD6, HRH1, TCP1, FBH1, CCNY, NDUFC1, AKAP17A, CNOT7, PBX1,
RBMX, LOC81691, LOC100506486, UBC, ZNF202, VKORC1L1, TMEM25, LOC729737, MED30, EEF1AKMT2, CUTC, ARHGAP1, LOC100093631, VWA5B2, RARS2, PTGES3, NEURL1, LOC390937, WNT9A, NR2C1, SLC38A1, SNORD46, CFAP70, MAP3K14-AS1, ARL16,
RSPO1, PAM, MCUB, SCARNA10, AACS, ZDHHC3, RAF1, CATSPER3, SNORA4, SNORD33, DCBLD1, FBXO30, CORO1A, SNORD1A, MAGOHB, SNORA2C, LOC100130705, SLC22A20P, PARP12, UIMC1, CCNA2, IQCN, TTC7A, RSPH3, SAMD12,
IL18BP, LOC646999, SERTAD3, CACNA1I, BLTP3B, RGS3, ABHD11, RPSA, RC3H2, HMGB2, COX19, DIABLO, KLRA1P, SNORA5A, MRPS18C, NT5C2, TMOD4, DNAJC24, ZNF33B, NEBL, CFAP57, SAP30, SNORD60, FLRT1, NSUN6,
NOA1, NPC1L1, USP45, PDZD8, RMI1, HNRNPK, SNORA3A, GTF2E2, HNRNPD, RBM4B, PAWR, TMEM40, EBP, ERCC6L2-AS1, PSMA6, SPON1, RPSAP9, ATPSCKMT, ACAT2, ZNF296, TLDC2, CCNC, TRPS1, PPP1R14B, R3HCC1,
EPHA10, KNTC1, HDGF, CDC23, NFATC4, INTU, ARMH3, BTAF1, ISY1, PPP2R5E, ODF2, TSTD2, MIR1244-2, CDC123, BAG4, ZDHHC17, IMMP1L, SGPL1, FAM131B, MTND2P28, PUS1, ZNF395, CRIP1, LOC100507291, PHACTR2,
TAF5, ASF1A, MMAA, KIAA0319, CD72, ASNS, HEBP2, PPP2R3B, MMS19, GGN, DLG3, ISY1-RAB43, ABLIM2, BRD9, CASP6, AUH, SYNE4, BCAS4, MAD2L1, UNC5B, LOC100507283, TIAL1, NMRK1, CEACAM19, HMGCS1,
SMNDC1, CARNS1, ZC3H12A, MT-TM, SNHG7, AMD1, LINC00852, CEP57L1, CREB3L1, PEX13, LARP4B, CARD9, FHIP1B, PABPN1, WFDC21P, TAB2, SLMAP, TBL1X, POLR2J4, TBC1D3, DNAH6, EPS8L2, RNF44, LATS1, LOC100507217,
KIF22, ATRIP, POC1B-GALNT4, LMTK3, PRPF18, ATG10, DAZAP1, NUP54, SRSF1, SEPHS1, SURF2, SMG1P5, LARP7, TSC1, CNOT12, GDF9, DNAJC9-AS1, LTV1, SMC2, BIN1, CARINH, ANAPC10, UBQLN1, MAPK9, MSMO1,
RNF146, SEC24B, ZNF408, DENND10P1, PLAC8, BCL2L2-PABPN1, SURF6, LSM1, AMH, FBXW4, LRTOMT, MEIOB, SNORA9, PDE5A, PAXX, TRMT11, SYNGR3, ISCA1, GDPD3, LOC100506990, RRM2, RFT1, KIF24, ADAM32, SRSF6,
IKZF5, RPP30, C4orf46, KATNBL1, TMEM41B, TNFAIP8, KCTD9, CEP290, CFAP157, HNRNPDL, LYSMD4, MED19, PPID, METTL25, MRPL11, CDC37L1, SLC15A3, FERMT1, KHDRBS1, POLD3, SNORA72, GLRX3, GRAMD2A, SLC25A37, SH3RF1,
VAV2, VDAC3, RIGI, PSME2, ZUP1, RBM6, FRA10AC1, CLTB, ZNF839, DNM1L, FGFR3, PALD1, ORC3, SNORD28, MARCHF6, CTSW, FAM241A, LOC100128361, DNA2, ZRANB1, BBS7, SPIN1, PRPF39, NAA15, POLE3,
GOT1, FAR1, MCM6, NUP160, NR1D2, HSPA14, GBF1, SET, MTRF1L, HMGB3, CASP7, DDX21, POC1A, CASC2, VASH2, PPRC1, LOC441124, CELF1, MAP3K21, RASSF7, BRI3BP, KIF13B, NOXO1, SNX3, TMED2,
SNORA21, TIPARP-AS1, MCM2, ACTR3C, RFX2, KEAP1, CDC25C, PDCD2, EP400, FBXW7, QRICH2, EXOC1, ZNF561-AS1, PSMD13, MAPKAP1, PSMC1, FNBP4, GHRLOS, OSR2, TRAIP, LTA4H, EEF1G, SAR1A, AIG1, NSD2,
CEBPG, NISCH, CATSPERH, LOC100129518, IRF1, PPP1R13L, PNP, SLC25A25-AS1, KIF20B, KIF11, DDHD2, ESAM, RAB14, EPC1, CGAS, PSME1, RUMY2, SFR1, ELF4, CEP20, PRR29, ZNF484, EZR, NME7, NSD3,
C1D, IFT57, PRR15L, TSSK4, NID2, LIN54, PDGFB, RSPH1, PAX6, STARD4-AS1, PCED1B, NAF1, REST, IL15, TMEM45B, HDAC2, FANCC, AGBL3, IFRD2, RPL12, CHUK, CCT6A3P, DNMT3B, E4F1, BRD3,
SAMHD1, CHTOP, NFKB1, SCLT1, DNAJC21, ZNF140, OSGEP, SEMA4B, CDC40, BRF2, MECOM, SP6, PITPNM2, FUBP1, PLIN4, NPB, GALNT4, LCOR, DSE, SMC3, BMAL2, SLC6A9, TM2D2
